Transcription factor: Runx1 (runt related transcription factor 1) (part 5 of 9)
Species: Mus musculus
Database: UniBind robust binding sites
Method: ChIP-seq peaks with a well-placed motif match, within 1000 bases of a transcription start site; from most of the collection's experiments

Genes with a site, most supported first, continued:
Slc25a17, Parvb, Phf21b, Gm49539, Lncppara, Cdpf1, Celsr1, Dennd6b, Sco2, Shank3, ENSMUSG00000116190, ENSMUSG00000116058, Col2a1, Gm49437, ENSMUSG00000116506, ENSMUSG00000095635, Smarcd1, Gpd1, Scn8a, Tamalin, A330009N23Rik, Myg1, ENSMUSG00000115819, Nlrc3, Dnaja3,
Alg1, Eef2kmt, Mettl22, Dexi, ENSMUSG00000115911, Snn, Parn, Bfar, Pphln1-ps1, Gm18334, Dnm1l, Ccdc116, Ydjc, Hic2, Gm49573, Smpd4, ENSMUSG00000116936, Fam246a, Ess2, Txnrd2, Gnb1l, Rtl10, Map6d1, ENSMUSG00000116913, Polr2h,
Ephb3, Dnajb11, Tbccd1, BC106179, Masp1, Gm45338, Mb21d2, Bex6, Iqcb1, Rmp64, Phldb2, Cd96, Nxpe3, Senp7, Robo1, Mir155hg, Mir155, Jam2, Cct8, B130034C11Rik, Map3k7cl, Olig1, Il10rb, ENSMUSG00000116782, Bace2,
Fndc1, Airn, ENSMUSG00000085705, Dact2, Gm34510, Pdcd2, Gm7177, Zfp820, Zfp994, Zfp946, Abca3, Eci1, Hs3st6, Mapk8ip3, Jpt2, Ube2i, Rab40c, Gm16278, Gm8225, Tcp11, Gm50238, Lhfpl5, Pdxk-ps, ENSMUSG00000097305, Zfp799,
Hnrnpm, Daxx, BC051226, Pfdn6, Wdr46, Gpsm3, Agpat1, Hspa1b, ENSMUSG00000096022, Abhd16a, Atp6v1g2, Nfkbil1, H2-Q4, ENSMUSG00000079505, Gtf2h4, Ier3, Tubb5, 2310061I04Rik, Gm16279, H2-T24, ENSMUSG00000092366, ENSMUSG00000092457, Gm20545, Zfp57, Ttbk1,
Ptk7, Pex39, ENSMUSG00000089208, Gm20517, Bysl, Med20, Tomm6os, Zfp959, Tnfsf9, Gm11110, Trip10, Vav1, Adgre1, Efna5, Rab31, Mtcl1, Gm49937, Epb41l3, Myl12a, Clip4, Cebpz, Ndufaf7, Galm, Map4k3, ENSMUSG00000054957,
Pkdcc, Kcng3, Dync2li1, Gm49969, Prepl, Camkmt, ENSMUSG00000117628, 0610012D04Rik, Ppp1r21, Kif5b, ENSMUSG00000117519, Gm7523, Fzd8, Gm49970, Taf4b, Rnf125, Fhod3, ENSMUSG00000054745, Nme5, Egr1, Matr3, Paip2, Gm50163, ENSMUSG00000100320, Dele1,
1700086O06Rik, Fgf1, Rbm27, Gm4013, Mcc, Ythdc2, Pggt1b, Sncaip, Snx2, Snx24, Arhgef37, Bvht, ENSMUSG00000102778, Afap1l1, Ablim3, Adrb2, Wdr7, Gm50228, ENSMUSG00000117992, Ptpn2, Rnmt, Mims1, Ccdc68, Mbd2, BC031181,
Gm50313, 4931439C15Rik, Hsbp1l1, ENSMUSG00000097593, Gm50424, Mbp, 4930445N18Rik, Rttn, Mir6359, Tmx3, Ppp6r3, ENSMUSG00000117739, Ptprcap, Clcf1, ENSMUSG00000117873, Top6bl, Actn3, Zdhhc24, Dpp3, Rin1, Rab1b, Ccdc85b, Ctsw, Efemp2, Kat5,
Pcnx3, Gm50315, Gm16538, Pola2, Vps51, Cdc42bpg, ENSMUSG00000052188, Rps6ka4, Gpr137, Bad, Flrt1, Naa40, Rtn3, Plaat3, Stx5a, Tut1, Ahnak, Scgb1a1, Tmem216, Gm28935, Fam111a, 1110059E24Rik, Abhd17b, Gm50130, Glis3,
Cdc37l1, A930007I19Rik, Brd10, Uhrf2, Gm32081, Tnks2, Tbc1d12, Gm27042, Lcor, Hoga1, Chuk, Bloc1s2, Sec31b, 1700039E22Rik, Sfxn3, ENSMUSG00000117848, Gbf1, Actr1a, Borcs7, Slk, Casp7, Hspa12a, Eno4, Emx2os, Nanos1,
Ankrd16, Fbh1, Commd3, Msrb2, Otud1, Etl4, Gad2, ENSMUSG00000083796, Grin1, Man1b1, Bmyc, Nacc2, Notch1, Snhg7os, Ttf1, Urm1, Pkn3, Tbc1d13, Spout1, Ntmt1, Tor1b, ENSMUSG00000090157, Gapvd1, Fbxw2, Lhx6,
Mrrf, Rbm18, Ptgs1, Psmb7, Ppp6c, ENSMUSG00000098320, Gm28639, Tnfaip6, ENSMUSG00000053472, Scn2a, Stk39, Cers6, Cybrd1, ENSMUSG00000088302, Hoxd13, Cerkl, Dusp19, Itgav, Gm52948, Slc43a3, Ddb2, Pacsin3, Chst1, Apip, Pdhx,
Abtb2, Caprin1, Cd59a, Lgr4, Zfp770, Rasgrp1, Gpr176, Eif2ak4, Inafm2, Rpusd2, Knl1, Spint1, Gm25857, Trp53bp1, Dut, Usp8, Itpripl1, Gm52974, Snrpb, ENSMUSG00000077004, Prnp, Prn, Bmp2, Ankef1, Ism1,
Flrt3, Kif16b, Ovol2, ENSMUSG00000084837, ENSMUSG00000001768, Sstr4, Cst3, Gm14140, Entpd6, Ninl, Snph, Tmem74b, Tbc1d20, Bcl2l1, Gss, ENSMUSG00000085010, Edem2, Cep250, Phf20, Gm14224, Gm20412, Snhg11, Gm826, Lpin3, Ttpal,
Pkig, Ccn5, Cd40, Zfp663, Ddx27, Snai1, Mocs3, Dpm1, ENSMUSG00000093752, Zfp64, Npepl1, Ppp1r3d, Fam217b, Adrm1, Mir124a-3, ENSMUSG00000098051, Ythdf1, Arfgap1, Srms, Uckl1, Rgs19, Pkia, ENSMUSG00000088229, C030034L19Rik, Phc3,
Pik3ca, Ndufb5, Mrpl47, Anxa5, 1810062G17Rik, Mir7009, Ccna2, Gm12564, Gm5148, Gm7815, Fat4, Intu, ENSMUSG00000103843, 4930577N17Rik, Maml3, Gm10728, Foxo1, Ccna1, 4931419H13Rik, Erich6, Rpl13-ps6, P2ry1, ENSMUSG00000103905, Lekr1, Gm17641,
Smc4, Kpna4, Gm25846, Gm37256, Gm37855, Pear1, Rhbg, ENSMUSG00000078691, Ssr2, Gm43714, 1500004A13Rik, Efna3, Zbtb7b, Gm23723, Gm43712, Cers2, ENSMUSG00000093424, Polr3gl, Pex11b, Vangl1, ENSMUSG00000089916, Gm43066, Phtf1, Phtf1os, Ddx20,
Atp5pb, Gm43070, ENSMUSG00000050179, Atxn7l2, Vav3, Ntng1, Prmt6, ENSMUSG00000105509, Slc72a1, Gm42929, F3, Gm43823, Gm42973, Col25a1, ENSMUSG00000106095, Dkk2, Npnt, Mir1895, ENSMUSG00000097911, Nfkb1, Dapp1, Tspan5, Gm24728, Ccn1, Mcoln3,
Gm43573, Ifi44l, Gm40182, Gm24395, Depdc1a, ENSMUSG00000088790, Cibar1, Rigi, Galt, Stoml2, Polr1e, Trmt10b, Dcaf10, Ccdc180, Trim14, Gm16731, ENSMUSG00000098518, Lexis1, ENSMUSG00000085020, Ctnnal1, Whrn, Zdhhc21, Dmrta1, Caap1, Jun,
Dock7, 0610043K17Rik, Plpp3, Dhcr24, 4930407G08Rik, Cdkn2c, Zswim5, Eri3, Scmh1, Rims3, Smap2, Mfsd2a, ENSMUSG00000086443, Mycl, Heyl, Akirin1, Mrps15, Oscp1, Stk40, Adprs, Ago1, Mir8119, Txlna, Col16a1, ENSMUSG00000085517,
Pef1, Tmem200b, Gm50475, Taf12, Rab42, Rpa2, Fam76a, Wdtc1, Slc9a1, Mir5122, Extl1, Ldlrap1, Ifnlr1, Lypla2, Id3, E2f2, ENSMUSG00000066178, Kdm1a, Sh2d5, Gm25280, Nbl1, ENSMUSG00000093180, Ddi2, Zfp984, Gm20707,
Ube4b, Gm13071, Gpr157, Gpr153, Nphp4, Isg15, Pex1, Rbm48, Elapor2, Gm15734, Gnai1, Gm29254, A930003O13Rik, Pus7, Klhl7, Rbm33, Cgref1, Fndc4, Gm10463, Depdc5, Spon2, Zfyve28, Cfap99, Tnip2, ENSMUSG00000103608,
D5Ertd579e, Gm40318, Jakmip1, Crmp1, Msx1, Gm20052, Stx18, Nsg1, ENSMUSG00000105459, Slit2, Zcchc4, Anapc4, ENSMUSG00000097640, ENSMUSG00000106205, Klhl5, Rbm47, Gm26725, Limch1, Gm43499, Srd5a3, Exoc1, Spink2, Slc4a4, Shroom3, 2010109A12Rik,
Anxa3, Tmem150c, Pkd2, Thoc2l, Barhl2, Atp5me, ENSMUSG00000118523, Tmem175, Gak, Crlf2, A430073D23Rik, Gm35315, Kctd10, Ube3b, Oasl2, Cox6a1, ENSMUSG00000107288, Taok3, Spring1, Rnft2, Tbx3, Anapc7, 4932422M17Rik, Gm43409, Gm43813,
Hcar2, Abcb9, Rcc1l, B230377A18Rik, Gm42885, Clip2, Mir7228, Cldn4, Gm43372, Vps37d, Lrwd1, Sh2b2, 4933404O12Rik, Ap1s1, Ache, Gm42456, Trip6, Pop7, 9130604C24Rik, Irs3, Ppp1r35, Pilra, Trappc14, Dnaaf5, ENSMUSG00000086873,
Sun1, Adap1, Ints1, ENSMUSG00000064694, Zfp316, BC030343, Grid2ip, ENSMUSG00000093856, Bri3, Arpc1a, Zkscan5, Rnf6, Rasl11a, Gsx1, Mtus2, 2310047D07Rik, Medag, Hsph1, Gm43690, Samd9l, Ppp1r9a, Ica1, Thsd7a, Tmem106b, Foxp2,
ENSMUSG00000098567, ENSMUSG00000098874, Wnt2, Ndufa5, Asb15, ENSMUSG00000043340, Gm42547, Gm26021, Strip2, Klhdc10, Clec2l, Tbxas1, Trbv3, Trbv5, ENSMUSG00000093085, Zfp467, ENSMUSG00000108117, Gm28053, Gimap5, Hoxa5, Gm24355, Ggct, Aqp1, Abcg2, Nap1l5,
Reep1, Tmem150a, Tcf7l1, Dok1, Wbp1, Dysf, Add2, C87436, Podxl2, Vmn1r40, Gm45218, Pparg, Tmem40, Rpl32, 6820426E19Rik, Gm43863, Ninj2, Gm44124, Slc25a18, Gm44148, ENSMUSG00000078042, Foxj2, Gm26826, Clec4a2, Ptpn6,
Gm45234, P3h3, Ptms, Tnfrsf1a, Ccnd2, Fkbp4, Gm10069, Clec2f, Clec2d, Gabarapl1, ENSMUSG00000097675, Lrp6, Cmas, Gm22792, Irag2, Leng1, Leng9, Ppp1r12c, Gm18973, Fiz1, Zfp784, Zfp78, Zfp418, Zbtb45, Gm45510,
Gm24708, Pnma8c, Foxa3, Zfp61, Cadm4, Rps19, Grik5, Ceacam2, Rab4b, Zfp59, Lrfn1, Mrps12, Sars2, Actn4, Map4k1, Eif3k, Dpf1, Nfkbid, Fxyd5, Lgi4, Gm10640, Wtip, Siglecf, Nkg7, Mir707,
Prr12, Nosip, Prrg2, Fcgrt, Rps11, Trpm4, Ntn5, ENSMUSG00000109602, Gm5331, Gm45737, Mrgpra9, Zdhhc13, Fancf, Tubgcp5, Atp10a, Gm38393, Snrpn, Snurf, Mtmr10, Gm45212, Gm45102, Ap3s2, ENSMUSG00000097699, Cpeb1, 2900076A07Rik,
ENSMUSG00000084462, 4933406J10Rik, Mesd, Gm49493, ENSMUSG00000109341, Tenm4, Gm15416, Omp, Lrrc32, Serpinh1, Mir139, Art2b, Inppl1, Trim21, Or51d1, Trim12a, Gm15133, Cavin3, Gm45667, Scube2, Ipo7, Rnf141, Galnt18, ENSMUSG00000106046, 4933406I18Rik,
Cyp2r1, Nucb2, Xylt1, ENSMUSG00000053081, Usp31, Gga2, Sbk1, Sez6l2, Asphd1, Prrt2, Zfp764l1, ENSMUSG00000108381, Rgs10, Ate1, Htra1, Bub3, Dhx32, Adam12, Utf1, Adam8, Or12j3, Cracr2b, Ifitm10, Igf2, Ascl2,
Insr, ENSMUSG00000089956, Efnb2, ENSMUSG00000040467, ENSMUSG00000085573, ENSMUSG00000084783, ENSMUSG00000092656, Gm15353, F10, Slc9d1, Dcun1d2, ENSMUSG00000107742, Gm16350, Mcph1, 6820431F20Rik, Tcim, Lsm1, Bag4, Ash2l, Gm45371, Gm9951, Leprotl1, Ppp1r3b, Gm45469, Gm38414,
B430010I23Rik, Sorbs2, Gm45479, Fbxo8, Cep44, Npy5r, Sugp1, Mau2, Tm6sf2, Armc6, Sugp2, Cope, Ddx49, Gm3336, Pde4c, Mpv17l2, Jak3, Zfp882, Or1ab2, Med26, Gab1, ENSMUSG00000109587, Ddx39a, Adgrl1, Zswim4,
Cacna1a, Lyl1, Rad23a, Farsa, Rtbdn, ENSMUSG00000118643, Hook2, Neto2, Mir8109, Gm27016, Gm45666, Amfr, Nudt21, Ogfod1, Mt1, ENSMUSG00000097194, ENSMUSG00000070111, Terb1, Matcap1, ENSMUSG00000110611, Ripor1, Enkd1, 4933405L10Rik, Pla2g15, Mir140,
Zfp612, Mlkl, Pkd1l2, Gm45747, Mir7687, ENSMUSG00000110631, Zfpm1, Cyba, Rnf166, Ctu2, ENSMUSG00000110523, Rab4a, Galnt2, Pgbd5, Egln1, Tsnax, Tarbp1, Irf2bp2, Gm26397, Nrp1, Mir1903, Mmp13, Mir5618, Med17, Fat3,
Ppan, S1pr2, Zfp599, Gm39307, Rp9, Bmper, Jam3, St14, Nfrkb, ENSMUSG00000099025, Gm47785, Srpra, ENSMUSG00000111511, ENSMUSG00000086360, Slc37a4, Kmt2a, ENSMUSG00000110773, Scn4b, Mir7087, Bud13, Cadm1, Alg9, Rdx, Ddx10, Dnaja4,
Cimap1c, ENSMUSG00000097604, Islr, Neo1, Celf6, Coro2b, Dis3l, Rps27l, Ice2, B230323A14Rik, Fam81a, Ccnb2, Polr2m, Tcf12, Rfx7, 4930509E16Rik, ENSMUSG00000109032, Col12a1, Gm37307, Snap91, Cyb5r4, 9430037G07Rik, Gm47409, Ctsh, Tbc1d2b,
Paqr9, Tfdp2, Dbr1, Trf, Uba5, Acad11, Atp2c1, Dock3, ENSMUSG00000092963, Hemk1, 6430571L13Rik, Zmynd10, Mon1a, Mst1r, Uba7, Amigo3, Bsn, Gm37247, Nicn1, Qars1, ENSMUSG00000092915, Mir191, Wdr6, ENSMUSG00000025646, Nme6,
ENSMUSG00000070282, Smarcc1, Lrrc2, Ubp1, Cnot10, Ctdspl, Gm2415, Xirp1, Gm24044, ENSMUSG00000111816, Zfp445, Praf2, Slc35a2, Pqbp1, Timm17b, AA414768, Kdm6a, Zfp182, Steep1, Ube2a, Rpl39, Gria3, Thoc2, Rbmx2, Stk26,
Mbnl3, Fhl1, Htatsf1, Atp11c, Dusp9, Slc10a3, ENSMUSG00000048709, Gm14748, Tasl, Gspt2, Spin4, Pdzd11, Kif4, Dlg3, Snx12, Foxo4, Nono, ENSMUSG00000099126, Nexmif, Atrx, Timm8a1, Armcx6, Slc25a53, Nxt2, Ribc1,
Smc1a, Tspyl2, Mageh1, 9530051G07Rik, Ubqln2, Map7d2, Bclaf3, Reps2, Gemin8, Gm15232, Tmsb4x, ENSMUSG00000102706, ENSMUSG00000103067, Ube2w, Gm38342, Mir30a, Smap1, Mir5103, ENSMUSG00000102336, Arhgef4, Smim39, Lman2l, Ankrd23, Sema4c, Gm33533,
ENSMUSG00000102984, Npas2, Map4k4, AI597479, Nck2, Ercc5, Cavin2, Hibch, Osgepl1, Pgap1, Coq10b, ENSMUSG00000103030, Rftn2, ENSMUSG00000097649, Boll, Spats2l, Orc2, Gm15834, Wdr12, ENSMUSG00000086795, Ctla4, ENSMUSG00000100811, Gm37121, Zdbf2, ENSMUSG00000087561,
ENSMUSG00000092705, ENSMUSG00000102140, ENSMUSG00000073656, Ikzf2, ENSMUSG00000094655, Igfbp2, Igfbp5, Cyp27a1, Des, Gmppa, Inha, Slc4a3, Ap1s3, Mrpl44, 2310015K22Rik, Gm37645, Gm47969, Psmd1, Nppc, Gm37447, Usp40, Ugt1a7c, Ugt1a6b, Agap1, Gm28382,
Gm19085, Ndufa10, Slco4c1, Panct2, B230216N24Rik, Rnf152, Gm17634, Phlpp1, Tsn, Gli2, Sctr, ENSMUSG00000101791, Tmem163, Il19, Rab29, Lemd1, Plekha6, Etnk2, Tnni1, Lad1, Pkp1, Inava, Gm28556, 4933436E23Rik, B3galt2,
Cdc73, Lamc1, Gm46246, Gm29441, Gm22489, Gm37634, Tnfsf4, Fmo1, Mettl18, Firrm, Nme7, Blzf1, Gm37403, ENSMUSG00000091393, Ppox, Cd244a, Vangl2, Pigm, Cfap45, Fmn2, Smyd3, Mixl1, Gm37431, Wdr26, Cnih3,
Gm5533, Mark1, Iars2, Gm37785, Bpnt1, Rrp15, ENSMUSG00000097784, Gpatch2, ENSMUSG00000097845, Gm38161, Kcnh1, ENSMUSG00000094131, A730013G03Rik, ENSMUSG00000100872, Gm15867, Irf6, G0s2, Zbtb2, Gm48614, Samd5, Rab32, Gm47760, Txlnb, Map7, Ahi1,
ENSMUSG00000111227, ENSMUSG00000097053, Gm10825, Slc2a12, Eya4, Slc18b1, Gm40614, Stx7, Gm15271, Tmem200a, ENSMUSG00000046463, Wasf1, Cdc40, ENSMUSG00000111131, Foxo3, Nr2e1, Gm48671, Prep, Sim1, Gm49339, Lilrb4b, Fam184a, Septin10, Sowahc, Mcu,
ENSMUSG00000071280, Spock2, Pcbd1, Pald1, Eif4ebp2, Fam241b, Stox1, Cabcoco1, Ank3, Ccdc6, ENSMUSG00000052426, Bicc1, Tfam, ENSMUSG00000085468, Pcbp3, Pttg1ip, 1700009J07Rik, Lrrc3, Aire, Slc1a6, Gm47015, C2cd4c, Fgf22, Gm48495, Plppr3,
Polr2e, Pcsk4, Reep6, Gm15124, Gm15123, Dot1l, Tmprss9, Lmnb2, Gng7, Diras1, Gm16099, ENSMUSG00000053603, ENSMUSG00000085779, Zfr2, Gipc3, Mir1191b, Ncln, Sirt6, Gm47073, Nopchap1, Tcp11l2, Gm19989, 1810014B01Rik, Ascl1, Nup37,
Parpbp, Utp20, Cfap54, Plxnc1, Gm33543, Galnt4, Gm48768, Gm18409, Gm36283, Phlda1, Atxn7l3b, ENSMUSG00000097185, Tmem19, Ptprr, Kcnmb4, Kcnmb4os2, Yeats4, Gm48772, Cpm, Tbc1d30, Tbk1, D930020B18Rik, Avpr1a, Gm47972, Arhgap9,
Snord59a, Il23a, Ikzf4, Gm26876, Suox, Dgka, Dnajc14, Gdf11, ENSMUSG00000088519, Aebp1, Ogdh, Adcy1, Upp1, Wdpcp, Mdh1, ENSMUSG00000032985, Cimip6, Dock2, Tgtp2, Or2v1, ENSMUSG00000082116, Or2y1f, Flt4, ENSMUSG00000092894, Mapk9,
Rnf130, Tbc1d9b, Gm12195, Jade2, Gm12212, Rad50, P4ha2, Atox1, Galnt10, Trim58, Or2b11, Pld6, Aldh3a1, Gm27194, Cox10, ENSMUSG00000087497, ENSMUSG00000055134, Ntn1, Ndel1, Tmem107, 9130213A22Rik, Wrap53, Trp53, Cd68, Slc16a11,
Camta2, C1qbp, Nlrp1b, Pitpnm3, Slc13a5, ENSMUSG00000086951, Smtnl2, Ovca2, Rtn4rl1, Gm16075, Bhlha9, Rab34, Spag5, Nlk, Tefm, Adap2, Rhbdl3, ENSMUSG00000081828, Slfn3, Gm26439, Vmp1, Ptrh2, Ppm1e, Mpo, ENSMUSG00000018378,
ENSMUSG00000108634, Nog, ENSMUSG00000085798, Tom1l1, Col1a1, Dlx3, Fam117a, Gm11521, Nxph3, Ngfr, Atp5mc1, Sp6, Tbx21, Lasp1, Arl5c, Cacnb1, Stac2, Lrrc3c, Gjd3, Smarce1, Krtap17-1, ENSMUSG00000086163, ENSMUSG00000087265, Odad4, Wnk4,
Aoc3, Fam171a2, Gjc1, Hexim2, Mapt, Strada, Psmd12, Gm11656, Axin2, Gm11696, Abca6, Rab37, Grin2c, Mrpl58, Slc25a19, Llgl2, Galr2, Snhg16, Snord1c, Tmc8, Gm11724, Socs3, Dnah17, Cep295nl, Lgals3bp,
Rbfox3, Reno1, ENSMUSG00000085501, Mcrip1, Pcyt2, Ogfod3, Hexd, Kif3c, Efr3b, Gm48088, Lamb1, Dus4l, Cog5, ENSMUSG00000092931, 9130015A21Rik, ENSMUSG00000077613, Coch, 1700031P21Rik, Akap6, Gm27014, Foxa1, Gemin2, Mdga2, Pole2, Gm47545,
Cdkl1, ENSMUSG00000020992, Gpr135, Jkamp, L3hypdh, ENSMUSG00000087700, Esr2, Mthfd1, Gm47525, Hspa2, 4930426I24Rik, Plek2, Rad51b, Gm47765, Galnt16, ENSMUSG00000097801, ENSMUSG00000044062, Plekhd1, Susd6, Gm47941, Gm49654, Dpf3, Isca2, Npc2, Gm46369,
Tmem63c, Foxn3, Atxn3, ENSMUSG00000095174, Otub2, Clmn, Mir3069, Ak7, 4930465M20Rik, Gm16596, Gm27528, Gm48405, Ankrd9, ENSMUSG00000097081, Trmt61a, Mir203, Siva1, Gm47474, Ighv9-1, Ighv9-3, ENSMUSG00000094694, ENSMUSG00000103290, ENSMUSG00000102315, ENSMUSG00000103873, ENSMUSG00000095130,
Ighv1-56, ENSMUSG00000104452, Ighv1-63, ENSMUSG00000076731, Ighv1-71, Ighv8-13, Ighv1-76, ENSMUSG00000094689, Gm35413, 1700016G22Rik, Gpr137b, ENSMUSG00000077802, ENSMUSG00000114057, Rala, ENSMUSG00000113528, Vps41, ENSMUSG00000076746, Gm7614, H2bc22, H2ac22, ENSMUSG00000106281, ENSMUSG00000104750, H2bc7, H2ac7, ENSMUSG00000105924,
H3c4, H2bc4, H2ac6, ENSMUSG00000104997, H2ac5-ps, Ripor2, Aldh5a1, ENSMUSG00000086448, Dcdc2a, Gm47662, Tubb2a, Fam50b, Gm48706, Ppp1r3g, Nrn1, Slc35b3, ENSMUSG00000096932, Tfap2a, Gm47067, Edn1, Phactr1, Stmnd1, Rbm24, Cap2, ENSMUSG00000114752,
Nup153, Nhlrc1, Gm37238, Wnk2, Bicd2, Omd, Ogn, Shc3, Sfxn1, Hrh2, Hk3, Neurog1, Tgfbi, Kif27, Gm48397, Gas1, Gm48488, Ctla2b, Gm49392, Platr25, ENSMUSG00000089854, Adcy2, ENSMUSG00000113796, Irx1, Zfp825,
Gm49763, ENSMUSG00000081816, Gpr150, Mctp1, 9330111N05Rik, Gm4211, Edil3, Hapln1, Msh3, Dhfr, Ap3b1, Gm9776, Tbca, Gcnt4, Gm47550, Cartpt, Marveld2, ENSMUSG00000064455, Gm16416, Gm47849, Depdc1b, ENSMUSG00000090358, Gm15288, Gm48876, Mcidas,
Mir449c, Cdc20b, Gzma, Cspg4b, ENSMUSG00000114715, Isl1, Gm29767, Nnt, ENSMUSG00000116207, Nim1k, ENSMUSG00000114369, ENSMUSG00000094634, Cfap20dc, 4930455B14Rik, Thoc7, Gm47794, Ube2e1, Kcnk5, Ecd, Fam149b, ENSMUSG00000114922, Zcchc24, Il17rd, ENSMUSG00000093034, Dnah1,
Gm49217, Gprin2, Ero1a, 4933425B07Rik, Gm49319, Dlgap5, Gm49342, Pnp, Trav1, Trav16d-dv11, Trav13-1, Trav15-1-dv6-1, Trav4-4-dv10, Trav12-4, Trdd2, Pabpn1, Ap1g2, Gm23596, Emc9, Ltb4r2, Gja3, Gjb2, ENSMUSG00000101797, Tnfrsf19, ENSMUSG00000097997,
ENSMUSG00000098626, Gm37820, Blk, Msra, Mir124a-1, Extl3, Scara3, Gulo, Adam2, ENSMUSG00000098365, Mir6950, Tnfrsf10b, Mlnr-ps, Gm49131, Gm48931, 4930431P22Rik, Pcdh9, ENSMUSG00000115821, Cln5, Ednrb, Gm22379, Cldn10, Zic2, Ttc33, ENSMUSG00000087532,
Gdnf, Gm17044, Rai14, 4930556M19Rik, Gm5144, Gm48956, Marchf11, Fbxl7, ENSMUSG00000115543, Cmbl, Sema5a, Snhg18, Tspyl5, 9430069I07Rik, Kcns2, ENSMUSG00000115811, Gm49282, Gm41307, Fzd6, ENSMUSG00000097875, Gm49254, Gm49198, Utp23, Aard, Enpp2,
Dscc1, Sntb1, ENSMUSG00000115200, Sack1a, Gm49014, Dnaaf11, Trappc9, Chrac1, Gpr20, Lynx1, Ly6m, Top1mt, Iqank1, Gpaa1, Lrrc14, Recql4, Zfp7, Gm49527, Gm6506, Cacng2, ENSMUSG00000092375, Gm26329, Elfn2, ENSMUSG00000084864, Pdxp,
Gcat, Eif3l, Tmem184b, Tomm22, Pdgfb, Gm23220, Csdc2, Smdt1, Tcf20, A4galt, Rtl6, Fbln1, Wnt7b, Trmu, Gm49548, Tbc1d22a, Tafa5, ENSMUSG00000093394, Ttll8, Mapk12, Plxnb2, Klhdc7b, Alg10, Mir7648, Kif21a,
Adamts20, Pus7l, Irak4, Tmem117, Slc48a1, Zfp641, Asic1, Lima1, ENSMUSG00000116311, Csrnp2, Smagp, Cela1, I730030J21Rik, Slc4a8, Fignl2, Krt80, Tns2, Npff, Mir615, Hoxc4, D930007P13Rik, Mir148b, Zfp263, ENSMUSG00000005983, Ift38,
ENSMUSG00000103481, Tfap4, Glis2, Usp7, Atf7ip2, Emp2, Gm26822, ENSMUSG00000096434, Aifm3, Rtn4r, Gp1bb, Vwa5b2, Gm49748, Clcn2, Gm46544, Gm15651, A230028O05Rik, Fgf12, Plaat1, Senp5, Fyttd1, Kalrn, Pdia5, Fstl1, Lrrc58,
Pla1a, Gramd1c, Atp6v1a, BC016579, Nectin3, Tomm70a, Dcbld2, ENSMUSG00000086827, Gpr15, Nsun3, Cadm2, Mir99ahg, App, Adamts5, Rwdd2b, Usp16, Hunk, Gm49613, Gm7856, ENSMUSG00000116822, B3galt5, A630089N07Rik, ENSMUSG00000101133, Tmem242, ENSMUSG00000076038,
Sytl3, Prr18, Gm49962, Tcte2, Gm49936, Rgmb, Zfp947, Zfp40, Gm53023, Kremen2, Prss32, Mlst8, Caskin1, Mrps34, Eme2, Baiap3, Sstr5, Ciao3, Ccdc78, Decr2, Fam234a, Crebrf, Gm10505, Gm49802, Ccdc167,
ENSMUSG00000117434, Dnah8, Pde9a, Cbs, Ephx3, Zfp952, Pram1, Kank3, Gm50335, Psmb8, Rnf5, Ppt2, Gm20460, Vars1, Ddah2, Ncr3-ps, H2-Q6, ENSMUSG00000087443, Mrps18b, Ppp1r10, H2-T13, Ppp1r11, Rcan2, Clic5, 1600014C23Rik,
Abcc10, Mrpl2, Klc4, Cul7, Treml4, Gm49893, Gm45330, Lrfn2, Kat2b, Pot1b, Zfp119a, Rfx2, Dennd1c, Gm49871, Ndufv2, Akain1, ENSMUSG00000096988, Gm49909, E330032C10Rik, Galnt14, Gm50020, ENSMUSG00000117446, Plekhh2, Lrpprc, Prkce,
Socs5, Kcnk12, Gprasp3, Npc1, Ankrd29, Gm29992, Gm50097, B4galt6, Zscan30, Rmp24, Rprd1a, Wdr33, Pkd2l2, Etf1, Dnajc18, Wdr55, Taf7, Pcdhgc4, Hdac3, Pcdh1, Yipf5, Gm31019, Ppp2r2b, Dcp2, A930012L18Rik,
Cd63-ps, Gm41724, Ppic, Tcof1, Ppargc1b, Gm9949, Gm50352, ENSMUSG00000110211, Mapk4, Gm9925, Katnal2, St8sia5, ENSMUSG00000073532, A330094K24Rik, Gm50211, Nfatc1, Ptgr3, Gm50374, Acy3, Pitpnm1, Pold4, 2010003K11Rik, Cd248, Sart1, ENSMUSG00000117959,
Drap1, AI837181, Sipa1, Capn1, Gpha2, Gm14965, 9830166K06Rik, Tex54, Ganab, Eml3, Fads1, Dagla, ENSMUSG00000099757, Or10q3, Pcsk5, C730002L08Rik, Gm3443, Ptar1, Entrep1, Kank1, D930032P07Rik, Slc1a1, Plpp6, Spata6l, Gm50425,
Rcl1, Ric1, Asah2, Ifit3b, A830019P07Rik, Htr7, Gm16027, Morn4, Golga7b, Cnnm1, Gm47936, Cwf19l1, Gm50323, Scd2, Lzts2, Fgf8, Gm50196, Nolc1, 2310034G01Rik, Neurl1a, Gm55328, Stn1, Gsto2, Mir6407, Rbm20,
Vwa2, Trub1, Grk5, ENSMUSG00000087355, Gm13175, Bend7, Ccdc3, Nudt5, Cdc123, Il2ra, St8sia6, Nebl, Skida1, ENSMUSG00000083070, 4930426L09Rik, Pip4k2a, 4930447M23Rik, Tprn, Entpd2, Lcn6, Kcnt1, Gm20532, Dipk1b, Snora17, Cacfd1,
Fam163b, Rxra, Col5a1, ENSMUSG00000085766, Olfm1, Pierce1, Mrps2, Gfi1b, Ddx31, Gtf3c4, Cfap77, 1700001O22Rik, Exosc2, LOC139307843, Eeig1, Stxbp1, ENSMUSG00000085087, Lmx1b, Mvb12b, Pbx3, ENSMUSG00000084768, Stom, Dab2ip, Nek6, Mir181a-2,
Orc4, Mbd5, Lypd6, Upp2, ENSMUSG00000087794, Tbr1, Gm13565, Nostrin, Erich2, Erich2os, Map3k20, Atp5mc3, Hoxd10, Hoxd9, Gm28793, Hoxd8, Prkra, Selenoh, ENSMUSG00000097187, Timm10, Prg3, Ptpmt1, ENSMUSG00000091037, Nr1h3, Acp2,
ENSMUSG00000086206, Lrp4, Large2, ENSMUSG00000085976, Gm13792, Prr5l, D430041D05Rik, Cstf3, Tcp11l1, Bdnf, Fibin, Or4k51, Emc4, Meis2, Gm13985, Gm13986, Knstrn, Ccdc32, Oip5os1, Ltk, Pla2g4e, ENSMUSG00000087555, Snap23, Spata5l1, Bloc1s6,
Bloc1s6os, ENSMUSG00000086416, Shc4, Gm14212, Blvra, Adra2b, Tmem87b, Zc3h8, Gm14029, Ubox5, Fastkd5, Plcb1, ENSMUSG00000085071, Gm11763, Naa20, Zfp1001, Scrt2, Tcf15, Rbck1, Defb25, Foxs1, Pdrg1, Xkr7, Hck, Dnmt3b,
ENSMUSG00000079000, Gm14216, Ergic3, Aar2, Nnat, Ralgapb, Mafb, Jph2, Ube2c, ENSMUSG00000086453, Zswim1, Sulf2, Kcnb1, 1110018N20Rik, Gm52960, Mims2, Aurka, Cstf1, Tfap2c, ENSMUSG00000087442, Ankrd60, Edn3, Ogfr, Gid8, Bhlhe23,
Nkain4, Gm14341, Fndc11, Tpd52l2, ENSMUSG00000088004, Gm6236, ENSMUSG00000102834, Ca13, Ythdf3, Gm37979, Mtfr1, Hltf, Gm37136, Gm26040, Mecom, ENSMUSG00000065361, ENSMUSG00000102505, Usp13, Dnajc19, Dcun1d1, ENSMUSG00000085655, Bbs7, ENSMUSG00000086181, Mfsd8, Abhd18,
Gm2011, Pgrmc2, ENSMUSG00000105258, ENSMUSG00000102510, Gm20402, Nhlrc3, Proser1, Ufm1, Exosc8, Alg5, Wwtr1, Commd2, Ptx3, Gm17402, 1110032F04Rik, Ift80, Pdgfc, Dchs2, Gm10710, Glt28d2, Gm37240, Gm19439, ENSMUSG00000096792, Gm37584, ENSMUSG00000093390,
Khdc4, Hcn3, Clk2, Scamp3, Entrep3, ENSMUSG00000086718, Gm15417, Pmvk, Gm55835, Gm8969, Ltap1, Ubap2l, Rps27, Rorc, Gm38411, Tuft1, ENSMUSG00000085250, Pogz, Pi4kb, Pip5k1a, H3c13, Gm42957, Nudt17, Gdap2, Wdr3,
Tent5c, ENSMUSG00000053957, Cd101, Mab21l3, Olfml3, Gm10964, Rhoc, Kcna2, Slc16a4, Kcnc4, Gstm7, Gm12500, Psrc1, Gm12522, Cfap276, Elapor1, ENSMUSG00000092718, Olfm3, Extl2, Slc30a7, Vcam1, Snx7, Cnn3, Gm43568, Ugt8a,
Gm43010, Neurog2, Bdh2, Slc9b2, Cisd2, Gm42822, Adh7, Stpg2, Unc5c, ENSMUSG00000089737, Kyat3, ENSMUSG00000097183, Adgrl2, Nexn, Ptger3, Rps20, Gm24016, Chd7, ENSMUSG00000081884, Gm11822, Runx1t1, Pnisr, Klhl32, Ndufaf4, Gm11915,
Srsf12, Cfap206, Mob3b, Aco1, Ubap1, Rpp25l, Phf24, ENSMUSG00000087142, Npr2, ENSMUSG00000092675, Fam221b, Tmem8b, Frmpd1, Igfbpl1, Tmod1, Foxe1, Nans, ENSMUSG00000087500, Alg2, Sec61b, Erp44, Invs, Cavin4, Abca1, ENSMUSG00000082613,
Gm12530, Pakap, Lpar1, Zkscan16, Ptgr1, Akna, Tnfsf8, ENSMUSG00000088367, Mir31, Junos, L1td1, E130102H24Rik, Sgip1, Gm37253, Cyb5rl, Mrpl37, ENSMUSG00000083957, Eps15, Foxd2, Akr1a1, Hpdl, Ptch2, Tmem125, Zfp691, Rimkla,
ENSMUSG00000089588, Gm12922, Gm12931, Snip1, Zbtb8a, Bsdc1, Tmem234, Eif3i, Ccdc28b, Khdrbs1, 1700003M07Rik, Adgrb2, ENSMUSG00000095119, Gmeb1, Themis2, Gm22523, ENSMUSG00000087270, Gale, Ephb2, Wnt4, Rap1gap, Alpl, Ece1, Kif17, Htr6,
Szrd1, Tnfrsf8, Casz1, Rere, Errfi1, 1700045H11Rik, A430005L14Rik, Tprg1l, Arhgef16, Tnfrsf14, Plch2, Ski, Cfap74, Aurkaip1, Rnf223, Cdk6, Steap1, Sri, Adam22, Sema3e, Sema3c, Gm43215, Srpk2, Cdk5, Mir671,
Xrcc2, Cnpy1, 9530036O11Rik, Kcnk3, Emilin1, Mxd4, Cd38, Ccdc149, 8030423F21Rik, Gm10441, Gm40304, Wdr19, Gm42725, Gm42646, Gm43004, Shisa3, ENSMUSG00000106947, Gm43717, Fryl, Rasl11b, Gm42802, Spmap2l, Adgrl3, Epha5, Uba6,
Cxcl1, Cxcl2, Art3, Cnot6l, Gm33100, Paqr3, Gm42759, Prkg2, Vamp9, Coq2, Gm26872, Hfm1, 4930428O21Rik, Fgfrl1, P2rx2, Galnt9, ENSMUSG00000095178, Ulk1, Cryba4, Sgsm1, Gm43335, Ssh1, Alkbh2, Gltp, Tchp,
Acads, 4933424N20Rik, Tesc, Gm42545, Hrk, Gm43785, Gm24671, Gm44574, Mir7647, Hip1r, ENSMUSG00000106261, Gtf2h3, Eif2b1, ENSMUSG00000104932, Dhx37, Sumf2, Chchd2, Chchd2l2, Castor2, Gm15627, Rfc2, Wbscr25, ENSMUSG00000106190, Epo, Zfp113,
Gper1, Chlsn, Elfn1, Gm16122, Tnrc18, Zdhhc4, ENSMUSG00000089889, Rac1, Fam220a, Smim10l3, ENSMUSG00000097287, Smurf1, Alox5ap, Gm43150, N4bp2l1, N4bp2l2, ENSMUSG00000106734, Peg10, Dlx6, Sdhaf3, Gm26774, ENSMUSG00000089890, Cav1, ENSMUSG00000085264, Capza2,
ENSMUSG00000098570, ENSMUSG00000098791, Cped1, Cadps2, Gm22267, Fscn3, Lrrc4, Mir129-1, Prrt4, Smo, Rncr4, Cep41, Gm13844, Bpgm, Agbl3, Kdm7a, Gm49041, Trbv2, ENSMUSG00000103042, Trbj2-1, Ephb6, Tcaf2, Gm25283, Gimap8, Gimap4,
Gimap7, Gimap1, Aoc1, Fam221a, Nfe2l3, Hoxa2, Foxi3, Gm44174, Atoh8, Gm38114, Gcfc2, Tacr1, Loxl3, Actg2, Paip2b, Cyp26b1, Smyd5, Tprkb, Nat8f1, Gm18290, Pcbp1, Mxd1, Nfu1, Antxr1, Mgll,
ENSMUSG00000097730, Gm44204, ENSMUSG00000097462, Adamts9, Lrig1, Gm43997, Rybp, Lrrn1, ENSMUSG00000107458, Oxtr, Srgap3, Gm44081, Brk1, Irak2, Gm43912, Vgll4, Tamm41, Snora7a, H1f8, Marchf8, Gm44957, Rassf4, Ret, Wnt5b, B4galnt3,
Il17ra, Cecr2, Bcl2l13, Bid, Rimklb, ENSMUSG00000055818, Cd27, Kcna6, ENSMUSG00000107896, Gm16186, Bcl2l14, Cdkn1b, Ube2q2l, Art4, Mgp, Rerg, Ptpro, Mgst1, ENSMUSG00000087302, Bmal2, Tmtc1, Prkcg, Ttyh1, Eps8l1, Tnnt1,
Ube2s, Zfp580, Gm45069, Zfp772, Mzf1, Dhx34, Strn4, Fkrp, ENSMUSG00000108671, Nova2, ENSMUSG00000089636, ENSMUSG00000097266, Polr1g, Ercc2, A930016O22Rik, Exoc3l2, Gemin7, Apoe, Lncob1, Bcl3, ENSMUSG00000097215, Gm4598, Rabac1, Tmem145, Shkbp1,
2310022A10Rik, Zfp780b, Eid2, Eid2b, Gm44710, Mir7049, Ech1, Ggn, Kcnk6, Hspb6, Psenen, U2af1l4, Gm49396, Etv2, Tmem147, Tmem147os, Gpi1, Dpy19l3, Gm44573, Zfp141, Zfp975, Etfb, Etfbl, Siglecl2, ENSMUSG00000088439
